Organism: Mus musculus
Source: Gene Ontology annotations
Aspect: cellular component
Evidence codes: IEA electronic annotation; ISO sequence orthology

Genes annotated directly (2):
- Ergic2 (ERGIC and golgi 2): part of, IEA; ISO
- Ergic3 (ERGIC and golgi 3): part of, IEA; ISO

GO term: retrograde cargo receptor complex, Golgi to ER
Cargo receptor complex that recognizes, binds and returns endoplasmic reticulum (ER) resident proteins that have trafficked to Golgi compartments. Targets proteins lacking the HDEL motif recognised by COPI-coated vesicles.
Identifier: GO:0061852
Synonyms: retrograde cargo receptor complex, Golgi to endoplasmic reticulum; retrograde receptor complex, Golgi to endoplasmic reticulum; retrograde receptor complex, Golgi to ER
Parent terms: is a cargo receptor complex
